# regulation of protein phosphorylation

Organism: Homo sapiens
Source: Gene Ontology annotations
Aspect: biological process
Further genes annotated only to more specific terms: 355
Evidence codes: IDA direct assay; IGI genetic interaction; IMP mutant phenotype; ISS sequence or structural similarity; TAS traceable author statement

Any process that modulates the frequency, rate or extent of addition of phosphate groups into an amino acid in a protein.

Genes annotated directly (13):
- CADM4 (cell adhesion molecule 4): involved in, IMP (has input MAPK3; has input MAPK1) PMID:25893857
- CORO1C (coronin 1C): involved in, IGI with PTK2 (occurs in intestinal epithelial cell; has input PXN) PMID:19913511
- FER (FER tyrosine kinase): involved in, ISS
- FN1 (fibronectin 1): involved in, IDA (has input myosin complex) PMID:11792823
- HSPB1 (heat shock protein family B (small) member 1): involved in, IMP PMID:23728742
- KDM4D (lysine demethylase 4D): acts upstream of or within, IMP PMID:24550317
- LYN (LYN proto-oncogene, Src family tyrosine kinase): involved in, TAS PMID:15489917
- NDUFS4 (NADH:ubiquinone oxidoreductase subunit S4): acts upstream of or within, IMP PMID:11165261
- NOP53 (NOP53 ribosome biogenesis factor): involved in, IMP PMID:15355975
- PHIP (PHIP subunit of CUL4-Ring ligase complex): involved in, ISS
- PLXNB2 (plexin B2): involved in, ISS
- SESN2 (sestrin 2): involved in, IDA PMID:25040165
- STAT2 (signal transducer and activator of transcription 2): involved in, IMP PMID:26122121

Identifier: GO:0001932
Synonyms: regulation of protein amino acid phosphorylation
Parent terms: is a regulation of protein modification process; is a regulation of phosphorylation
Regulates: regulates protein phosphorylation
Child terms with annotated genes: negative regulation of protein phosphorylation (105); positive regulation of protein phosphorylation (219); regulation of peptidyl-threonine phosphorylation (12); regulation of protein autophosphorylation (9); regulation of peptidyl-serine phosphorylation (30); regulation of protein kinase activity (222); regulation of peptidyl-tyrosine phosphorylation (79); regulation of I-kappaB phosphorylation (1)
